Compound: PF-04885614
Species: Homo sapiens
Database: Probes & Drugs

Targets (7):
- SCN9A (sodium voltage-gated channel alpha subunit 9): cellular pActivity 5.16
- SCN2A (sodium voltage-gated channel alpha subunit 2): cellular pActivity 4.8
- KCNH2 (potassium voltage-gated channel subfamily H member 2): inhibitor; biochemical pActivity 5.74; cellular pActivity 5.66
- SCN8A (sodium voltage-gated channel alpha subunit 8): inhibitor; biochemical pActivity 5.38; cellular pActivity 5.38
- SCN10A (sodium voltage-gated channel alpha subunit 10): inhibitor; biochemical pActivity 7.28; cellular pActivity 7.28
- SCN5A (sodium voltage-gated channel alpha subunit 5): cellular pActivity 4.57
- SCN1A (sodium voltage-gated channel alpha subunit 1): cellular pActivity 4.96
